dorsal/ventral axis specification (GO:0009950)
Mus musculus, miEAA, GO Annotations indirect mature

microRNAs (38):
- mmu-miR-294-5p
- mmu-miR-324-3p
- mmu-miR-27a-3p
- mmu-miR-1941-3p
- mmu-miR-669b-5p
- mmu-miR-466l-5p
- mmu-miR-493-3p
- mmu-miR-690
- mmu-miR-466d-5p
- mmu-miR-3076-5p
- mmu-miR-183-5p
- mmu-miR-30e-5p
- mmu-miR-410-3p
- mmu-miR-7a-5p
- mmu-miR-369-3p
- mmu-miR-295-5p
- mmu-miR-434-3p
- mmu-miR-9-5p
- mmu-miR-344e-3p
- mmu-miR-203-5p
- mmu-miR-124-5p
- mmu-let-7b-5p
- mmu-miR-26a-5p
- mmu-miR-181a-5p
- mmu-miR-19a-3p
- mmu-miR-335-3p
- mmu-miR-291a-3p
- mmu-miR-122-5p
- mmu-miR-344d-3p
- mmu-miR-15a-5p
- mmu-miR-466i-5p
- mmu-miR-466k
- mmu-miR-503-5p
- mmu-miR-680
- mmu-miR-200a-3p
- mmu-miR-7b-5p
- mmu-miR-185-5p
- mmu-miR-374b-5p
